beta3-adrenergic receptor activity
Mus musculus, Gene Ontology annotations

Combining with epinephrine or norepinephrine to initiate a change in cell activity via activation of a G protein, with pharmacological characteristics of beta3-adrenergic receptors.

Identifier: GO:0015052
Synonyms: beta3 adrenoceptor
Parent terms: is a beta-adrenergic receptor activity
Aspect: molecular function
Evidence codes: IBA biological aspect of ancestor; IDA direct assay; IEA electronic annotation; ISO sequence orthology

Genes annotated directly (1):
- Adrb3 (adrenergic receptor, beta 3): enables, IDA PMID:10207024; IBA; ISO; IEA
